Organism: Homo sapiens
Source: Harmonizome dataset TargetScan Predicted Nonconserved microRNA Targets
Set type: microRNA
Association: target gene-microRNA associations predicted using nonconserved miRNA seed sequences
Measurement: association by computational motif search

Genes (497):
FCRLB, PLS1, ZNF501, MRPL19, ZNF12, IFNAR1, CASP14, CYP7B1, ZNF250, C1orf52, LARP1B, TMPRSS4, HSD17B10, SAYSD1, SCUBE3, RPS27L, UBAC1, DUSP18, UPF3A, DCTN6, CPA3, ZNF586, RABL6, SEC61G, ABHD14A,
CNKSR2, TYMSOS, OR51B5, LOC643802, PDE4D, NUCKS1, RPGR, PLPPR5, IGSF3, PTPRO, CHRFAM7A, CRYBA1, CDH5, KBTBD7, RB1, CHRNA7, ARG2, PPM1N, GOLGA6B, GOLGA6A, IVNS1ABP, ZNF654, ZCCHC8, ZSCAN12, PURB,
SLC31A2, RABL3, SLC13A4, PRR5L, DOK3, SMPX, PABIR2, RCAN2, BUB1B, EYA2, SCGB2A2, EP400, NRAS, GALK2, SLC4A9, PRSS23, ABHD18, SPART, CHMP5, FAM177A1, GLIS3, RASSF8, JPH3, KCNJ5-AS1, PCDHB14,
CCDC181, LYRM4, C8orf58, ZNF563, FGF6, AKAP3, HSPB7, SEC22B, SLC17A4, ZFP36L1, RIMS3, NRXN3, MPZL1, MRPS26, THEMIS2, FBXO3, PTHLH, ZDHHC7, TSEN54, SLC41A2, ZNF33B, POLK, TRIP13, LPL, NR5A2,
EFEMP1, RHOV, SELENOK, CYP11B2, ACSBG2, SLC5A3, CLN5, ARID3B, TRPM4, TRPM7, NCAM1, STARD3NL, ACBD3, RAB25, GLB1, CENPU, KRTAP4-6, MANEAL, MYBL1, SOX10, MECR, CCT5, C11orf87, SIGLECL1, SNX19,
POFUT1, DMWD, DSCR4, ZNF22, ALKBH1, ELOVL2, GINS2, BEX4, ELAPOR2, RMP64, BBOF1, ZIC1, ASB6, STX18, HEBP1, EOLA1, PCBP3, NEDD4, ATAD2B, POLR3H, APOBEC3A, COL22A1, COL4A5, GSR, SPRY3,
KCNQ1, RILPL1, RAB1A, MASP1, APOBEC3B, LGALS12, ZNF652, UPB1, CNGA3, CFAP52, SDHD, MEGF6, SNX8, DELE1, LEMD1, CCDC178, KLF7, GOLGA8A, PDE4B, SORBS2, RAB40C, MRPL20, C18orf63, C16orf82, GOLGA6D,
PRKCQ, TLE3, UNC93A, EPHA5, B3GNT3, YWHAB, TPD52L2, RPTN, ZNF365, HNRNPUL1, S100A5, ARTN, PTPRS, TRABD2B, RICTOR, RCC1, ZNF260, NUDT4, PINK1, PPFIBP1, TRIB3, PMPCB, ARHGEF15, GINS3, CNNM4,
GOLGA6C, TSHR, ZDHHC17, EFTUD2, NEUROD4, TUBB8, ZNF37A, KCNJ5, ZNF562, KDM5B, DENND2D, ADCY5, THSD4, EPB41L2, LRRC58, TBC1D5, SMAD9, PIK3AP1, ATXN1L, FZD3, PALM, ABCA10, MGAT5B, F13A1, SHISA9,
VAC14, FPR2, MSX2, CMTM6, MGME1, DMD, SLC35D1, RIMOC1, EDNRB, FBXO33, ADCY7, WDR35, TMPRSS11BNL, URGCP, EFHD1, CDIN1, USP6NL, TVP23C-CDRT4, FAM114A2, OXLD1, CDRT4, QKI, NLRP7, BATF3, TNFSF4,
POPDC1, FAM229B, PSD3, IGF2BP3, RSPH4A, SNX22, SHROOM4, COX16, SYNJ2BP-COX16, PLXDC1, EHD3, NR1I2, ADGRG5, FYRD1, PPP1CC, ARHGEF38, OTUD1, SLC9A1, CSGALNACT1, L3MBTL3, ICE2, CLDN18, SRP14, MOSPD1, B3GALT1,
NARS1, LY6S-AS1, MMP2, LY9, ZFAND4, CENPN, RBP5, SERPINB8, SH2D3A, STXBP5L, ZNF300, NEDD9, PDE4DIP, THUMPD1, PSIP1, RGS13, OSBPL7, TAF7L, EPHB4, SLC52A3, SGCD, CD200, CCN4, CDC23, DBNDD1,
MOCS1, N4BP1, DPH6, THEM5, ZNF737, WARS1, SHMT1, RAD50, CCDC77, ABLIM2, PLD6, CADM1, SENP2, CXCL13, ANAPC16, KCNA2, MRTFA, TSEN2, TPD52, TMEM130, SEPTIN11, ANO1, SPATA13, TMEM225B, LY86,
ADIPOR1, DUSP3, AKR7L, SEC61A2, C17orf78, MYO5C, HEPN1, ETS2, TMEM183A, ESR1, ACE2, SLC9A6, CAMK2A, DNAJC13, ZMIZ2, RPS6KC1, SLC14A1, TAF1C, RPAIN, ZNF439, ANKRD28, PRSS12, SMARCC1, WDR6, SMCR8,
IARS1, SOST, GPT2, TP53, SLC39A8, SLC39A3, TMEM35A, CXCL9, LUZP1, FAM199X, RAB24, ARL16, ASB13, KATNBL1, GOSR2, HACD4, PCLO, RTN4RL1, PTCHD4, CXCR6, WDR33, GABRB2, TTBK1, ZNF3, AP5Z1,
SHC4, ARSJ, CCBE1, DCLK1, MCCD1, RASSF6, SH3RF3, PTPN2, GPRIN1, CASQ2, TEX264, EMSY, TRIM45, CHRDL1, NALCN, DPAGT1, TBC1D30, RYR1, SFTPC, LIMS1, ADCYAP1R1, DEGS1, ACVR2B, HASPIN, NAT9,
RPS10-NUDT3, NUDT3, ELAPOR1, ITIH6, WFDC1, PARD3, PGAP1, LRRC27, GSG1, FANCA, KLB, PLA2G3, ZNF705D, CCND2, TACR1, ARID1B, MSRB2, KLHL7, RNF157, MMD, PDCD2, BTN2A1, ALDH4A1, SLU7, CD164,
SPSB1, EPB41, FEZ1, ZIC3, LAMP2, NCS1, NT5DC1, ANGEL2, RAC2, CHST15, OGFOD1, METTL16, ALDH3A2, GK, CDIPT, REEP5, FN1, IPCEF1, ACSL4, FGF1, SCARA3, ARHGAP27, LRP10, FLI1, FAM13B,
ANGPTL1, CDCA3, SLC30A5, HAO2, B3GAT1, CACNA1D, OSMR, CST7, BTN2A2, DGKA, INKA2, AVEN, C2CD2L, RFX2, RPS6KA2, PCYT2, LATS2, HGF, GBGT1, SCRN1, DLGAP1, G6PC2, FAM114A1, TXLNB, STMN1,
BMP7, FBXL22, CEPT1, ZNF185, PPM1J, CSRNP2, CREB3L1, GABRA4, BTNL8, SIN3B, SPOP, HERC3, MAP7D3, TRMT44, CSF1R, ZNF215, MCOLN2, TPRKB, SAV1, B4GALNT3, SLC23A2, ACP3

Gene list: hsa-miR-4677-3p
Link: http://www.targetscan.org/cgi-bin/targetscan/vert_70/targetscan.cgi?mirg=hsa-miR-4677-3p
